PD241730
Homo sapiens, Probes & Drugs

Targets (8):
- ADRA2A (adrenoceptor alpha 2A): biochemical pActivity 5.52
- ADRA2B (adrenoceptor alpha 2B): biochemical pActivity 5.52
- ADRA2C (adrenoceptor alpha 2C): biochemical pActivity 5.52
- DRD2 (dopamine receptor D2): biochemical pActivity 9.42
- DRD3 (dopamine receptor D3): cellular pActivity 8.23
- HTR2A (5-hydroxytryptamine receptor 2A): biochemical pActivity 5.74
- HTR2B (5-hydroxytryptamine receptor 2B): biochemical pActivity 5.74
- HTR2C (5-hydroxytryptamine receptor 2C): biochemical pActivity 5.74
